# GM1600

Organism: Homo sapiens
Source: Enrichr library NCI-60 Cancer Cell Lines
Set type: genes highly expressed in a cancer cell line relative to other lines
Resource: http://biogps.org/downloads/

Genes (407):
SEPTIN11 SEPTIN7 SEPTIN9 ABCA1 ABCC4 ABLIM3 ACTR8 ADAM10 ADAM9 ADM ADNP AGK AHR ANGEL2 ANGPT2 ANGPTL2 ANKH ANKRA2 ANKRD10 ANKRD12 AP5Z1 ARB2A ARHGEF12 ARHGEF40 ARL6IP1
ASCC3 ATP10D ATP13A3 ATP5F1E ATP7A ATP9A ATRX ATXN1 AVL9 B3GALNT1 BACE1 BLTP1 BMAL1 BTN2A1 C6orf120 C6orf62 CADM1 CALD1 CAMSAP1 CAMSAP2 CAPZA2 CARF CASD1 CBLL1 CBX3
CCN2 CCNG2 CCNT2 CCT2 CD164 CDC50A CDK13 CDK6 CDKAL1 CDYL CEACAM7 CEP112 CHD9 CHMP5 CHSY1 CIRBP CITED2 CLASP1 CLK1 CLN5 CNOT2 COL1A2 COL6A1 COPS8 COX4I1
COX7A2 COXFA4 CPE CPSF6 CREBBP CRIM1 CRISPLD2 CROT CUL4A CUX1 CYLD DACT1 DCAF6 DDX19A DDX42 DDX5 DENND2A DHX29 DKK3 DLX2 DNAJB14 DNAJC24 DOP1A DPEP3 DPY19L4
DPYSL2 DST DSTN DTWD1 DZIP1 ECHDC1 EEA1 EFEMP2 EID1 EIF4E EIF4G2 ELMO2 ENAH ENTPD4 EOGT EPHA5 ERLIN2 ETV1 F2R FAM13B FAM8A1 FAT4 FBN1 FBXL5 FBXO11
FBXO38 FBXW11 FCAR FILIP1L FKTN FLCN FOXF1 FRS2 FRY FZD7 GABPB1-IT1 GALNT7 GNG10 GNG11 GOSR1 GOSR2 GPNMB GTF2H5 GTF2I H2AZ2 HBP1 HDAC9 HES1 HGF HIF1A
HIVEP1 HMGN4 HNRNPD HNRNPH1 IBTK IFRD1 IGF2BP3 IRGQ ITGAV ITGB5 ITM2B ITSN1 ITSN2 KALRN KBTBD2 KIDINS220 KIT KLF3-AS1 KLHL20 KMT2D KRIT1 KRT10 LAMB1 LAMP1 LAMP2
LDLRAD4 LMBRD1 LOC100287552 LOX LRP1B LSM5 LY6G6E MAGEH1 MAP3K7 MAP3K7CL MARK3 MDM2 MEF2A MEG3 MIA3 MID1 MIR22HG MMP14 MOB1A MOBP MORF4L1 MPPE1 MSANTD2 MTMR9 MTO1
MUM1 N4BP2L2 NDUFA5 NIPSNAP2 NLGN4Y NMT2 NPC1 NPTX1 NREP NUP107 OSBPL1A PAFAH1B1 PAIP1 PBXIP1 PCDHA6 PCDHB13 PCDHB8 PCDHGA1 PCDHGA10 PCDHGA3 PCDHGC3 PCF11 PCGF3 PCYOX1 PDCL
PDE11A PDE5A PDGFRA PEX1 PEX7 PGRMC2 PHACTR2 PHF14 PHF20 PIGC PIK3R1 PIKFYVE PLN PNISR PPIA PPP2CB PPP3CC PRKAR1A PRRG1 PSD3 PTN PTPN12 PTPRK PXDC1 PXDN
QTMAN RAB13 RAB1A RAB22A RAB2A RABGEF1 RANBP9 RAP1B RAP2C RAPGEF6 RB1 RB1CC1 RBM48 RBMS1 RCBTB1 RCN2 RCOR3 REST REV3L RGL1 RHOBTB1 RINT1 RNF146 RO60 RPGRIP1L
RTN4 SACS SALL1 SARAF SAT1 SAXO6 SCAF8 SCAMP1 SCG5 SDC2 SDHC SEC23A SEC24A SEC24B SEC24D SEC61G SEC63 SEMA3A SEMA5A SENP6 SERINC1 SERINC3 SETD4 SFRP1 SGCB
SH3BP2 SIAH1 SIGLEC15 SIK2 SIPA1L1 SKP1 SLC14A1 SLC1A2 SLC22A4 SLC24A1 SLC35E3 SLC4A7 SLC9D1 SLTM SMAD2 SMAD6 SMARCA4 SNAP23 SNED1 SNHG14 SNN SOS2 SPAG9 SPARC SPIN1
SPRY2 SRP14 SRP9 SRPK2 SRSF5 SSPN SSR1 ST20 ST8SIA5 STAB1 STAG3L4 STAM2 STAT1 STC2 SUCO SULT1C2 SUN1 SVIL SYNCRIP SYNJ2 TANK TAX1BP1 TBL2 TCAF1 TCF12
TDRKH TFPI TFPI2 TGFBI THBS1 TIA1 TMEFF1 TMEM165 TMEM168 TMEM70 TMX4 TNKS TNXB TRA2A TRAPPC11 TRIM36 TRPC1 TTC28 TUBA1A TUBB2A TUT7 UBE2D4 UBE2I UBOX5 UBR5
UFL1 UFM1 UGGT2 UQCC1 USP46 VAMP4 VPS13B VPS41 VSIG4 WAPL WDFY3 WIPF1 WLS YTHDF3 YWHAQ ZBTB3 ZBTB43 ZC3H11A ZCCHC14 ZKSCAN5 ZNF117 ZNF184 ZNF189 ZNF211 ZNF217
ZNF23 ZNF292 ZNF432 ZNF468 ZNF512B ZNF764 ZNF83
